Organism: Mus musculus
Source: Mouse Genome Informatics, Mammalian Phenotype annotations of single-gene genotypes

Genes whose perturbation gives this phenotype (4):
- Chd7 (chromodomain helicase DNA binding protein 7): Chd7<Gt(S20-7E1)Sor>/Chd7<+> PMID:21875659
- Chrna9 (cholinergic receptor, nicotinic, alpha polypeptide 9): Chrna9<tm1Elgo>/Chrna9<tm1Elgo> PMID:19166271; Chrna9<tm1Elgo>/Chrna9<+> PMID:19166271
- Kcnma1 (potassium large conductance calcium-activated channel, subfamily M, alpha member 1): Kcnma1<tm1Rwa>/Kcnma1<tm1Rwa> PMID:17135251
- Parp1 (poly (ADP-ribose) polymerase family, member 1): Parp1<tm1Jmdm>/Parp1<tm1Jmdm> PMID:17184942

Phenotype: decreased susceptibility to noise-induced hearing loss
less than normal reduction in hearing sensitivity following exposure to acute noise that is injurious to the cochlea
Identifier: MP:0004925
Synonyms: increased resistance to noise-induced hearing loss; reduced susceptibility to noise-induced hearing loss
Parent terms: is a abnormal susceptibility to hearing loss
